Organism: Escherichia coli K-12 MG1655
Source: iModulonDB, dataset precise278
Method: independent component analysis of an RNA expression compendium
Expression variance explained: 0.00%

Member genes:
- ptsG (b1101): glucose-specific PTS enzyme IIBC component [Carbohydrate transport and metabolism]
- dhaM (b1198): dihydroxyacetone kinase subunit M [Carbohydrate transport and metabolism]
- dhaL (b1199): dihydroxyacetone kinase subunit L [Function unknown]
- dhaK (b1200): dihydroxyacetone kinase subunit K [Carbohydrate transport and metabolism]
- manX (b1817): mannose-specific PTS enzyme IIAB component [Carbohydrate transport and metabolism]
- manY (b1818): mannose-specific PTS enzyme IIC component [Carbohydrate transport and metabolism]
- manZ (b1819): mannose-specific PTS enzyme IID component [Carbohydrate transport and metabolism]
- ptsI (b2416): PTS enzyme I [Carbohydrate transport and metabolism]
- galP (b2943): galactose:H(+) symporter [Amino acid transport and metabolism]
- mtlA (b3599): mannitol-specific PTS enzyme IICBA component [Carbohydrate transport and metabolism]
- mtlD (b3600): mannitol-1-phosphate 5-dehydrogenase [Carbohydrate transport and metabolism]

iModulon: DhaR/Mlc iModulon
Regulator: DhaR or Mlc
Function: Dihydroxyacetone kinase and phosphotransferase systems
Category: Carbon Source Utilization
Overlap with the known regulon: precision 73%, recall 57%
